Organism: Caenorhabditis elegans
Source: WormBase phenotype annotations

Genes whose perturbation gives this phenotype (1):
- aman-2 (Alpha-mannosidase): (allele) WBPaper00027768

Further genes annotated to more specific terms (19):
- bre-4 (Beta-1,4-N-acetylgalactosaminyltransferase bre-4)
- galt-1 (Beta-1,4-galactosyltransferase galt-1)
- fut-1 (Alpha-(1,3)-fucosyltransferase fut-1)
- ykt-6 (synaptobrevin family protein)
- algn-2 (Alpha-1,3/1,6-mannosyltransferase ALG2)
- algn-11 (GDP-Man:Man(3)GlcNAc(2)-PP-Dol alpha-1,2-mannosyltransferase)
- fut-8 (Alpha-(1,6)-fucosyltransferase)
- srf-3 (UDP-galactose/UDP-N-acetylglucosamine transporter srf-3)
- samt-1 (Molybdate-anion transporter)
- bre-5 (Beta-1,3-galactosyltransferase bre-5;Hexosyltransferase)
- bre-2 (Beta-1,3-galactosyltransferase bre-2;Hexosyltransferase)
- srf-5 (WAP domain-containing protein)
- mec-5 (uncharacterized protein)
- ger-1 (GDP-L-fucose synthase)
- srf-10
- gly-13 (Putative alpha-1,3-mannosyl-glycoprotein 2-beta-N-acetylglucosaminyltransferase)
- bre-1 (GDP-mannose 4,6 dehydratase 1)
- bre-3 (Beta-1,4-mannosyltransferase bre-3)
- srf-2 (Glycosyltransferase family 92 protein F59C6.8)

Phenotype: lectin response variant
Exposure to carbohydrate binding gene products result in an altered action in comparison to controls.
Identifier: WBPhenotype:0002031
Parent terms: is a pesticide response variant; is a pericellular component physiology phenotype
Child terms with annotated genes: lectin binding variant (5); lectin binding occurs (3); resistant to lectin (10); susceptible to lectin (2)
